Congenital Central Hypoventilation
Homo sapiens, Harmonizome dataset DisGeNET Gene-Disease Associations

Link: https://www.disgenet.org/browser/0/1/0/C1275808
Set type: disease
Association: gene-disease associations curated from genetic association studies
Measurement: genetic association by data aggregation from genome-wide association and other genetic association studies

Genes (28):
PAG1 ZEB2 DBH PCBP4 MYO1H SLC2A10 KCNK5 GDNF PRKN ASCL1 TLX1 OPN1LW TLX2 CREBBP BDNF PAH EIF4E TRIM11 CBLL2 TLX3 HPCAL1 EDNRB PHOX2B EDN3 DNMT3B
COL4A5 MUL1 RET
